GO term: maturation of 5.8S rRNA
Species: Homo sapiens
Database: Gene Ontology annotations
Description: Any process involved in the maturation of a precursor 5.8S ribosomal RNA (rRNA) molecule into a mature 5.8S rRNA molecule.
Identifier: GO:0000460
Parent terms: is a rRNA processing
Child terms with annotated genes: maturation of 5.8S rRNA from tricistronic rRNA transcript (SSU-rRNA, 5.8S rRNA, LSU-rRNA) (38)
Aspect: biological process
Evidence codes: IBA biological aspect of ancestor; IDA direct assay; IEA electronic annotation; IMP mutant phenotype

Genes annotated directly (12):
- MAK16 (MAK16 homolog): involved in, IBA
- C1D (C1D nuclear receptor corepressor): involved in, IMP PMID:17412707; IBA
- PRKDC (protein kinase, DNA-activated, catalytic subunit): involved in, IDA PMID:32103174
- LAS1L (LAS1 like ribosome biogenesis factor): involved in, IBA
- EXOSC10 (exosome component 10): involved in, IMP PMID:17412707; IMP PMID:20368444
- NOL9 (nucleolar protein 9): involved in, IMP PMID:21063389
- ERI1 (exoribonuclease 1): involved in, IMP PMID:37352860
- EIF6 (eukaryotic translation initiation factor 6): involved in, IBA
- EXOSC4 (exosome component 4): involved in, IMP PMID:20368444
- BOP1 (BOP1 ribosomal biogenesis factor): involved in, IEA
- MTREX (Mtr4 exosome RNA helicase): involved in, IMP PMID:17412707; IBA
- MPHOSPH6 (M-phase phosphoprotein 6): involved in, IMP PMID:17412707; IBA

Further genes annotated to more specific terms (33):
- ABT1 (activator of basal transcription 1)
- ERI2 (ERI1 exoribonuclease family member 2)
- ERI3 (ERI1 exoribonuclease family member 3)
- EXOSC1 (exosome component 1)
- EXOSC2 (exosome component 2)
- EXOSC3 (exosome component 3)
- EXOSC7 (exosome component 7)
- EXOSC8 (exosome component 8)
- EXOSC9 (exosome component 9)
- FCF1 (FCF1 rRNA-processing protein)
- FTSJ3 (FtsJ RNA 2'-O-methyltransferase 3)
- KRI1 (KRI1 homolog)
- MDN1 (midasin AAA ATPase 1)
- NOP14 (NOP14 nucleolar protein)
- NOP9 (NOP9 nucleolar protein)
- NSA2 (NSA2 ribosome biogenesis factor)
- PELP1 (proline, glutamate and leucine rich protein 1)
- PES1 (pescadillo ribosomal biogenesis factor 1)
- POP1 (POP1 ribonuclease P/MRP subunit)
- RCL1 (RNA terminal phosphate cyclase like 1)
- RPF1 (ribosome production factor 1 homolog)
- RPL37 (ribosomal protein L37)
- RPP40 (ribonuclease P/MRP subunit p40)
- RPS21 (ribosomal protein S21)
- RRP15 (ribosomal RNA processing 15 homolog)
- RRP9 (ribosomal RNA processing 9, U3 small nucleolar RNA binding protein)
- RRS1 (regulator of ribosome synthesis 1)
- SENP3 (SUMO specific peptidase 3)
- TEX10 (testis expressed 10)
- URB1 (URB1 ribosome biogenesis factor)
- UTP20 (UTP20 small subunit processome component)
- WDR12 (WD repeat domain 12)
- WDR18 (WD repeat domain 18)
